Organism: Homo sapiens
Source: Enrichr library Jensen DISEASES
Set type: genes associated with a disease
Resource: http://diseases.jensenlab.org/

Genes (11):
- MIR4274 (microRNA 4274)
- LRG1 (leucine rich alpha-2-glycoprotein 1)
- PTGDS (prostaglandin D2 synthase)
- ADAMTS2 (ADAM metallopeptidase with thrombospondin type 1 motif 2)
- FRMD4A (FERM domain containing 4A)
- SERPINA3 (serpin family A member 3)
- SNPH (syntaphilin)
- PRELP (proline and arginine rich end leucine rich repeat protein)
- DNAH14 (dynein axonemal heavy chain 14)
- ASPSCR1 (ASPSCR1 tether for SLC2A4, UBX domain containing)
- AAMP (angio associated migratory cell protein)

Gene list: Normal pressure hydrocephalus
